Organism: Mus musculus
Source: MSigDB 2026.2.Mm, GO biological process

Members (18):
- Atg12 (autophagy related 12)
- Atg5 (autophagy related 5)
- Csde1 (cold shock domain containing E1, RNA binding)
- Denr (density-regulated protein)
- Eif2ak4 (eukaryotic translation initiation factor 2 alpha kinase 4)
- Eif2d (eukaryotic translation initiation factor 2D)
- Eif3a (eukaryotic translation initiation factor 3, subunit A)
- Eif3b (eukaryotic translation initiation factor 3, subunit B)
- Eif3d (eukaryotic translation initiation factor 3, subunit D)
- Eif3f (eukaryotic translation initiation factor 3, subunit F)
- Eif3g (eukaryotic translation initiation factor 3, subunit G)
- Eif3l (eukaryotic translation initiation factor 3, subunit L)
- Ifit1 (interferon-induced protein with tetratricopeptide repeats 1)
- Mcts1 (malignant T cell amplified sequence 1)
- Pcbp2 (poly(rC) binding protein 2)
- Ptbp1 (polypyrimidine tract binding protein 1)
- Shfl (shiftless antiviral inhibitor of ribosomal frameshifting)
- Ssb (small RNA binding exonuclease protection factor La)

Gene list: GOBP_VIRAL_TRANSLATION
viral translation
Exact source: GO:0019081
